# UTX-MLL2/3 complex

Organism: Homo sapiens
Source: Harmonizome dataset CORUM Protein Complexes
Set type: protein complex
Association: protein-protein complex associations from curated complexes
Measurement: association by literature curation

Genes (12):
PROSER1, ASH2L, NCOA6, KMT2C, ZNF281, PAXIP1, WDR5, KMT2D, RBBP5, PPP6R3, KDM6A, N4BP2

Link: http://mips.helmholtz-muenchen.de/genre/proj/corum/complexdetails.html?id=3075
